Organism: Gallus gallus
Source: Gene Ontology annotations
Aspect: molecular function
Evidence codes: IEA electronic annotation

Genes annotated directly (3):
- GRIK3 (glutamate ionotropic receptor kainate type subunit 3): enables, IEA
- GRIN1 (glutamate ionotropic receptor NMDA type subunit 1): enables, IEA
- GRIN2B (glutamate ionotropic receptor NMDA type subunit 2B): enables, IEA

GO term: glutamate-gated calcium ion channel activity
Enables the transmembrane transfer of a calcium ion by a channel that opens when glutamate has been bound by the channel complex or one of its constituent parts.
Identifier: GO:0022849
Parent terms: is a glutamate-gated receptor activity; is a ligand-gated calcium channel activity
